GO term: positive regulation of somatic stem cell population maintenance
Species: Sus scrofa
Database: Gene Ontology annotations
Description: Any process that activates or increases the frequency, rate or extent of somatic stem cell population maintenance.
Identifier: GO:1904674
Synonyms: up regulation of somatic stem cell population maintenance; up-regulation of somatic stem cell population maintenance; upregulation of somatic stem cell population maintenance
Parent terms: is a positive regulation of stem cell population maintenance; is a regulation of somatic stem cell population maintenance
Regulates: positively regulates somatic stem cell population maintenance
Aspect: biological process
Evidence codes: IEA electronic annotation

Genes annotated directly (2):
- TP63 (tumor protein p63): involved in, IEA
- LBH (LBH regulator of Wnt signaling pathway): involved in, IEA
